Organism: Danio rerio
Source: ZFIN single-gene phenotypes, by affected structure or process
Aspect: biological process

Genes whose perturbation gives this phenotype (3):
- id2a (inhibitor of DNA binding 2a): (arrested) WT + MO1-id2a ZDB-PUB-120928-17
- egr1 (early growth response 1): (decreased process quality) AB + MO6-egr1 ZDB-PUB-130222-28
- cdh4 (cadherin 4, type 1, R-cadherin (retinal)): (disrupted) WT + MO2-cdh4 ZDB-PUB-050603-2; (disrupted) WT + MO1-cdh4 ZDB-PUB-050603-2

Phenotype: amacrine cell differentiation
The process in which a relatively unspecialized cell acquires specialized features of an amacrine cell, an interneuron generated in the inner nuclear layer (INL) of the vertebrate retina. Amacrine cells integrate, modulate, and interpose a temporal domain in the visual message presented to the retinal ganglion cells, with which they synapse in the inner plexiform layer. Amacrine cells lack large axons.
Identifier: GO:0035881
Synonyms: amacrine neuron differentiation
Parent terms: is a central nervous system neuron differentiation; part of neural retina development
